chromosome/plasmid maintenance: abnormal (mitomycin C)
Saccharomyces cerevisiae S288C, Saccharomyces Genome Database phenotype annotations

Parent terms: is a chromosome/plasmid maintenance: abnormal

Genes whose perturbation gives this phenotype (1):
- HRQ1 (ATP-dependent 3'-5' DNA helicase): null, classical genetics, greatly increased rate of gross-chromosomal rearrangements PMID:24440721; reduction of function, classical genetics, greatly increased rate of gross-chromosomal rearrangements PMID:24440721
